Organism: Mus musculus
Source: Mouse Genome Informatics, Mammalian Phenotype annotations of single-gene genotypes

Genes whose perturbation gives this phenotype (1):
- Dst (dystonin): Dst<dt-32J>/Dst<dt-32J>

Phenotype: fecal incontinence
inability to control the anal sphincter resulting in the involuntary passage of feces
Identifier: MP:0003281
Synonyms: faecal incontinence
Parent terms: is a abnormal defecation
